trans-synaptic signaling by trans-synaptic complex, modulating synaptic transmission
Homo sapiens, SynGO expert annotations, shown on human orthologs

Identifier: GO:0099557
Parent terms: under trans-synaptic signaling by trans-synaptic complex

Genes annotated directly (2):
- NPTN (neuroplastin): (Intact tissue, Cell-free system, Antagonist / agonist, Field recordings) PMID 10759566
- EFNB3 (ephrin B3): (Intact tissue, Genetic transformation, Whole-cell patch clamp, Electrophysiology) PMID 16571754
